# Paget Disease

Organism: Homo sapiens
Source: DisGeNET, all sources
Class: Neoplastic Process

Score 0.1 to 0.3 (8):
OPTN DPYS PML SQSTM1 NUP205 PIGN DCSTAMP SLC25A43

Score below 0.1, mostly text-mined (58):
- IL6 (interleukin 6)
- VCP (valosin containing protein)
- TNFRSF11A (TNF receptor superfamily member 11a)
- ERBB2 (erb-b2 receptor tyrosine kinase 2)
- GTF2H1 (general transcription factor IIH subunit 1)
- KRT7 (keratin 7)
- VDR (vitamin D receptor)
- KHDRBS1 (KH RNA binding domain containing, signal transduction associated 1)
- NUP62 (nucleoporin 62)
- DCTN4 (dynactin subunit 4)
- AR (androgen receptor)
- CEACAM5 (CEA cell adhesion molecule 5)
- ESR1 (estrogen receptor 1)
- RIN3 (Ras and Rab interactor 3)
- ADRA1A (adrenoceptor alpha 1A)
- ADRA2B (adrenoceptor alpha 2B)
- BCL2 (BCL2 apoptosis regulator)
- BGLAP (bone gamma-carboxyglutamate protein)
- BRCA2 (BRCA2 DNA repair associated)
- BRS3 (bombesin receptor subtype 3)
- CALCA (calcitonin related polypeptide alpha)
- CASR (calcium sensing receptor)
- CEBPB (CCAAT enhancer binding protein beta)
- CSF2 (colony stimulating factor 2)
- DMD (dystrophin)
- EDNRA (endothelin receptor type A)
- EGF (epidermal growth factor)
- FOS (Fos proto-oncogene, AP-1 transcription factor subunit)
- GJA1 (gap junction protein alpha 1)
- GPR42 (G protein-coupled receptor 42)
- FOXA1 (forkhead box A1)
- IL3 (interleukin 3)
- IL6ST (interleukin 6 cytokine family signal transducer)
- KRT8 (keratin 8)
- MUC1 (mucin 1, cell surface associated)
- NEU1 (neuraminidase 1)
- TNFRSF11B (TNF receptor superfamily member 11b)
- PDB1
- PTH (parathyroid hormone)
- SSTR4 (somatostatin receptor 4)
- TAF2 (TATA-box binding protein associated factor 2)
- TAF12 (TATA-box binding protein associated factor 12)
- TP53 (tumor protein p53)
- TRIP6 (thyroid hormone receptor interactor 6)
- BEST1 (bestrophin 1)
- TNFSF11 (TNF superfamily member 11)
- NEURL1 (neuralized E3 ubiquitin protein ligase 1)
- LPAR2 (lysophosphatidic acid receptor 2)
- CASP8AP2 (caspase 8 associated protein 2)
- CXCR6 (C-X-C motif chemokine receptor 6)
- ATF7 (activating transcription factor 7)
- DKK1 (dickkopf Wnt signaling pathway inhibitor 1)
- ACKR3 (atypical chemokine receptor 3)
- BIRC6 (baculoviral IAP repeat containing 6)
- KMT2C (lysine methyltransferase 2C)
- ARID2 (AT-rich interaction domain 2)
- FSIP2 (fibrous sheath interacting protein 2)
- KRT8P3 (keratin 8 pseudogene 3)

UMLS: C1368019
